Organism: Homo sapiens
Source: Harmonizome dataset Pathway Commons Protein-Protein Interactions
Set type: interacting protein
Association: protein-protein associations from low-throughput or high-throughput protein-protein interaction data
Measurement: association by data aggregation

Genes (25):
- ITCH (itchy E3 ubiquitin protein ligase)
- IHH (Indian hedgehog signaling molecule)
- WWP2 (WW domain containing E3 ubiquitin protein ligase 2)
- SUFU (SUFU negative regulator of hedgehog signaling)
- SMO (smoothened, frizzled class receptor)
- NEDD4 (NEDD4 E3 ubiquitin protein ligase)
- CDK1 (cyclin dependent kinase 1)
- NRF1 (nuclear respiratory factor 1)
- CASP9 (caspase 9)
- STK36 (serine/threonine kinase 36)
- SMURF2 (SMAD specific E3 ubiquitin protein ligase 2)
- DHH (desert hedgehog signaling molecule)
- HIPK2 (homeodomain interacting protein kinase 2)
- FHL2 (four and a half LIM domains 2)
- NEDD4L (NEDD4 like E3 ubiquitin protein ligase)
- STIL (STIL centriolar assembly protein)
- GLI1 (GLI family zinc finger 1)
- CCNB1 (cyclin B1)
- GLI3 (GLI family zinc finger 3)
- GRK2 (G protein-coupled receptor kinase 2)
- CAV1 (caveolin 1)
- WWP1 (WW domain containing E3 ubiquitin protein ligase 1)
- SHH (sonic hedgehog signaling molecule)
- SMURF1 (SMAD specific E3 ubiquitin protein ligase 1)
- UBC (ubiquitin C)

Set: PTCH1
patched 1. This gene encodes a member of the patched gene family. The encoded protein is the receptor for sonic hedgehog, a secreted molecule implicated in the formation of embryonic structures and in tumorigenesis, as well as the desert hedgehog and indian hedgehog proteins. This gene functions as a tumor suppressor. Mutations of this gene have been associated with basal cell nevus syndrome, esophageal squamous cell carcinoma, trichoepitheliomas, transitional cell carcinomas of the bladder, as well as holoprosencephaly. Alternative splicing results in multiple transcript variants encoding different isoforms. Additional splice variants have been described, but their full length sequences and biological validity cannot be determined currently. [provided by RefSeq, Jul 2008] (NCBI Entrez Gene Database, 5727)
Link: http://www.ncbi.nlm.nih.gov/gene/5727
